Organism: Homo sapiens
Source: ChEA3 tissue library, adipose
Content: genes co-expressed with the factor in samples of this tissue

Co-expressed genes (300):
TAF1, ZC3H6, THSD7A, RP11-1023L17.1, BMS1P1, PGR, SNRK, ATF7, NUDT3, BP-2189O9.2, POLR1HASP, SBF2, DMAC2L, WHAMMP3, DIAPH2, MEF2C, PPFIA1, TAB3, ZNF611, CECR7, CLSTN2, TAOK1, ITGA9, ZNF727, PLEKHM3,
ROCK1, SOX5, PRICKLE2, NBPF1, LRRC37BP1, CREB1, INO80D, SPAAR, BX004987.1, NSD3, FAM184A, EPC1, ZNF19, SYNJ2BP, ZNF529, FBXO25, LRRC37B, ITSN2, SCAND2P, SPOPL, PFN1P2, RP11-236F9.2, TUBGCP3, RP11-504P24.3, KIF27,
ZNF280D, RP4-631H13.6, HYCC2, PIGL, CAPS2, ABO, RP3-449O17.1, DENND6A, ATOSA, CARINH, DYNAP, ZNF701, RP11-381O7.3, HNRNPU, GTF2IP12, SPDYE5, UHRF2P1, SMARCA2, ANKRD20A5P, ZNF704, ZNF765, LASP1NB, NBPF14, PTPRB, OGFRL1,
SLC71A3P, EMP2, GANC, STARD13, SPDYE1, EEF2K, BEND7, NKAPP1, ZNF525, DET1, BAZ2B, RP11-274B21.2, CASP8AP2, CFLAR, SMIM8, RP11-755J8.1, ANKRD6, CROCCP3, GUCY1A2, INSL6, L3MBTL1, RP11-295P9.13, CC2D2B, PLGLB1, GUCY2C,
RP11-33B1.1, BICRAL, PZP2P, KAT6B, AC010980.2, XX-CR54.1, B4GALNT2, MAGI2, RRN3P3, NFATC3, EPB41L4A, SEMA6A, ZNF154, CYP4A11, IDS, R3HDM2, IRAK3, MED13L, DIP2C-AS1, ZNF736, BEAN1, NFAT5, SNX18P3, PDPR, NCOA1,
ATP6AP1L, SEPTIN7P2, TTBK2, GOLGA8M, SASH1, KIF13B, TFDP2, TMC7, BCL2, MARF1, WNK1, LRIG2, ZNF385C, APBB2, USP31, AP000347.2, GARNL3, CFAP70, SHE, MUC20, FILIP1, TACC1, HLA-DPB2, OR2C3, NBPF11,
MYO5C, SHISA6, NPIPB4, ZNF675, BMS1P3, SDHAP1, CHN2, RP11-726G1.1, CTD-2554C21.2, AFF1, ZNF608, RP11-255H23.2, PTPN21, SMAD1, DNAL1, IGFL4, PRDM2, GOLGA8R, CDC14A, ZNF141, ADAM20P1, LRRC37A16P, LRRC37A17P, NCBP3, FPGT-TNNI3K,
ANKRD40, GPATCH2L, IFT38, AC005154.7, HMBOX1, GJA5, ALG1L2, CTXND1, SUGT1, SH3BP5, AC093642.5, KANSL1L, AGAP5, PTEN, FRY, LRRC37A4P, STX17, RP1-131F15.2, ANKRD20A3P, CHMP1B2P, TPTE2P2, IFNAR2, CCDC91, RP11-574E24.3, RP11-384K6.6,
PPP1R3B, GALR1, PREX2, SEC16B, ZNF808, MDM4, ZNF839, KCNB1, DMD, AC013461.1, RP11-184J23.2, FAM13A, AKAP13, SLC35A3, ZNF337, SCIMP, ZNF101P2, CTTNBP2NL, RP11-23J18.1, RPL23AP32, MLLT10, PLA2G4F, SSPN, PKD2L2, MDC1,
SCG3, DAAM2, MCPH1, KIAA0040, BMS1P2, DNM1P51, DENND11, LRRC37A2, MRTFB, AGAP1, KDM7A, ZNF366, SYNM, EIF4ENIF1, HERC1, SSUH2, AC007875.2, ABLIM1, AC006116.20, NBPF12, SETMAR, USP3, KRTAP5-11, RASGRF2, PPP1R12B,
ANKRD20A1, ASXL3, LRRC37A3, RRN3P1, MPV17L, CSPG4P12, ZNF621, ITPRIPL2, ZFP92, AC024560.3, SRARP, ZBTB44, METTL21EP, CEP152, GFOD3P, FER1L5, ELK4, RPL23AP87, SHROOM4, CALCB, ZNF33A, CREBRF, SHISAL2A, TSHZ2, NBPF19,
OR2A9P, RP11-308D16.2, CDC42BPA, NUP214, RP5-1063M23.3, KALRN, ZC3H12B, ZNF208, SH3D19, CH17-472G23.4, SPEN, TIRAP, MPEG1, DISC1, PARGP1, EDRF1, IGSF5, POU2F1, CAPN3, DUXAP9, TPCN2, FIGN, ZNF518A, CLUHP3, MYCBP2

Transcription factor: FOXN3 (forkhead box N3)
